Organism: Rattus norvegicus
Source: Gene Ontology annotations
Aspect: molecular function
Evidence codes: IBA biological aspect of ancestor; IEA electronic annotation; ISO sequence orthology

Genes annotated directly (4):
- Mmd (monocyte to macrophage differentiation-associated): enables, IEA
- Mmd2 (monocyte to macrophage differentiation-associated 2): enables, IEA
- Mpeg1 (macrophage expressed 1): enables, ISO
- Prf1 (perforin 1): enables, IEA

Genes annotated directly: enables, IBA (10):
Defa6, Np4, Defa3, Defa5, Defa31, Defa9, Ratnp-3b, Defa24, Defa8, Defal1

GO term: pore-forming activity
An activity in which a protein is inserted into the membrane of another cell where it forms transmembrane pores. Pores disrupts the integrity of the cell membrane, resulting in deregulated ion homeostasis, cellular dysfunction, and can result in cell death.
Identifier: GO:0140911
Synonyms: pore forming activity
Parent terms: is a molecular_function
